Stat92E (Signal-transducer and activator of transcription protein at 92E)
Drosophila melanogaster, TFLink, small-scale evidence

Targets (5):
- dome (domeless): electrophoretic mobility shift assay [REDfly]; PMID 20965965, 18802449
- eve (even skipped): DNase I footprinting,inferred by curator [ORegAnno,REDfly]; PMID 8608596, 20965965, 26578589
- Raf (Raf oncogene): DNase I footprinting,inferred by curator [ORegAnno,REDfly]; PMID 20965965, 26578589, 10764759
- tsl (torso-like): experimental interaction detection [REDfly]; PMID 20965965, 17595301
- vvl (ventral veins lacking): experimental interaction detection [REDfly]; PMID 20965965, 20171201
